Organism: Mus musculus
Source: Alliance of Genome Resources disease annotations
Evidence codes: IEA electronic annotation

Associated genes (1):
- Fadd (Fas associated via death domain): implicated via orthology, IEA based on FADD (Hsa)

Disease: immunodeficiency 90
A primary immunodeficiency disease that is characterized by infancy or early childhood with recurrent fevers and bacterial or viral infections associated with central nervous system symptoms, including irritability, drowsiness, variable seizures, and white matter abnormalities on brain imaging and that has material basis in homozygous or compound heterozygous mutation in the FADD gene on chromosome 11q13.
Identifier: DOID:0061060
Synonyms: FADD deficiency; FADD-RELATED CONDITION; FADD-RELATED IMMUNODEFICIENCY; IMD90; immunodeficiency 90 with encephalopathy, functional hyposplenia, and hepatic dysfunction; INFECTIONS, RECURRENT, ASSOCIATED WITH ENCEPHALOPATHY, HEPATIC DYSFUNCTION, AND CARDIOVASCULAR MALFORMATIONS
Parent terms: is a autosomal recessive disease; is a liver disease; is a primary immunodeficiency disease; is a Cardiovascular Abnormalities; is a brain disease
